Organism: Homo sapiens
Source: Enrichr library Rummagene signatures
Set type: gene sets mined from supplementary tables of open-access papers
Resource: https://rummagene.com/

Labelled up (20):
ABCC1, ADGRG1, ARHGAP25, CD34, CDK6, CPXM1, EMP1, GATA2, GUCY1A1, LAPTM4B, LPIN1, MAGED1, MMRN1, MZB1, PTK7, SLA2, SOCS2, SPNS2, SYTL1, ZSCAN18

Set: PMC9308174-nihms-1824102.nxml--Up-regulated Gene
Study: PMC9308174
